Organism: Macaca mulatta
Source: Gene Ontology annotations
Aspect: biological process
Evidence codes: IEA electronic annotation

Genes annotated directly (2):
- CCR2 (C-C motif chemokine receptor 2): involved in, IEA
- PTPRC (protein tyrosine phosphatase receptor type C): involved in, IEA

GO term: positive regulation of hematopoietic stem cell migration
Any process that activates or increases the frequency, rate or extent of hematopoietic stem cell migration.
Identifier: GO:2000473
Synonyms: positive regulation of hemopoietic stem cell migration
Parent terms: is a positive regulation of cell migration; is a regulation of hematopoietic stem cell migration
Regulates: positively regulates hematopoietic stem cell migration
